Organism: Sus scrofa
Source: Gene Ontology annotations
Aspect: biological process
Evidence codes: IBA biological aspect of ancestor; IEA electronic annotation

Genes annotated directly (3):
- BHMT (betaine--homocysteine S-methyltransferase): involved in, IBA; IEA
- MTR (5-methyltetrahydrofolate-homocysteine methyltransferase): involved in, IEA
- NIT2 (nitrilase family member 2): involved in, IEA

GO term: L-methionine salvage
Any process that generates L-methionine from derivatives of it, without de novo synthesis.
Identifier: GO:0071267
Parent terms: is a amino acid salvage; is a L-methionine biosynthetic process
